Organism: Homo sapiens
Source: Harmonizome dataset GeneSigDB Published Gene Signatures
Set type: PubMedID
Association: gene-PubMedID associations by PubMedID of publication reporting gene signature
Measurement: association by data aggregation

Genes (11):
- ATP2C1 (ATPase secretory pathway Ca2+ transporting 1)
- TRAPPC4 (trafficking protein particle complex subunit 4)
- RAB1A (RAB1A, member RAS oncogene family)
- STX7 (syntaxin 7)
- ATG2A (autophagy related 2A)
- AP1G1 (adaptor related protein complex 1 subunit gamma 1)
- IGF2R (insulin like growth factor 2 receptor)
- KPNA3 (karyopherin subunit alpha 3)
- NUP54 (nucleoporin 54)
- HSPA14 (heat shock protein family A (Hsp70) member 14)
- AP1S2 (adaptor related protein complex 1 subunit sigma 2)

Set: 18722011-SuppTable2e
Study: PMID:18722011
Link: http://genesigdb.org/genesigdb/signaturedetail.jsp?signatureId=18722011-SuppTable2e
